Organism: Homo sapiens
Source: Enrichr library Rare Diseases GeneRIF Gene Lists
Set type: genes associated with a disease
Resource: https://www.ncbi.nlm.nih.gov/gene/about-generif

Genes (27):
- SLC2A4 (solute carrier family 2 member 4)
- GALC (galactosylceramidase)
- IGF1 (insulin like growth factor 1)
- ACE (angiotensin I converting enzyme)
- GYG2 (glycogenin 2)
- SLC37A4 (solute carrier family 37 member 4)
- GBA1 (glucosylceramidase beta 1)
- PIK3R4 (phosphoinositide-3-kinase regulatory subunit 4)
- GLA (galactosidase alpha)
- GANC (glucosidase alpha, neutral C)
- MGAM (maltase-glucoamylase)
- NPPB (natriuretic peptide B)
- SMPD1 (sphingomyelin phosphodiesterase 1)
- CPT2 (carnitine palmitoyltransferase 2)
- PRKAG2 (protein kinase AMP-activated non-catalytic subunit gamma 2)
- BMPR2 (bone morphogenetic protein receptor type 2)
- GAA (alpha glucosidase)
- AMPD1 (adenosine monophosphate deaminase 1)
- LAMP2 (lysosome associated membrane protein 2)
- MSTN (myostatin)
- G6PC3 (glucose-6-phosphatase catalytic subunit 3)
- PHKA2 (phosphorylase kinase regulatory subunit alpha 2)
- MOGS (mannosyl-oligosaccharide glucosidase)
- PYGM (glycogen phosphorylase, muscle associated)
- TFEB (transcription factor EB)
- G6PD (glucose-6-phosphate dehydrogenase)
- IDUA (alpha-L-iduronidase)

Gene list: Glycogen storage disease type 2
